Disease: dehydrated hereditary stomatocytosis 2
Species: Caenorhabditis elegans
Database: Alliance of Genome Resources disease annotations
Description: A dehydrated hereditary stomatocytosis that has material basis in heterozygous mutation in the KCNN4 gene on chromosome 19q13.31.
Identifier: DOID:0111577
Synonyms: DHS2; KCNN4-RELATED CONDITION
Parent terms: is a autosomal dominant disease; is a dehydrated hereditary stomatocytosis
Evidence codes: IEA electronic annotation

Associated genes (3):
- kcnl-1 (Calmodulin-binding domain-containing protein): implicated via orthology, IEA based on KCNN4 (Hsa)
- kcnl-4 (Calmodulin-binding domain-containing protein): implicated via orthology, IEA based on KCNN4 (Hsa)
- kcnl-3 (Small conductance calcium-activated potassium channel-like protein 3): implicated via orthology, IEA based on KCNN4 (Hsa)
